# NCIH2106

Organism: Homo sapiens
Source: Harmonizome dataset CCLE Cell Line Gene Mutation Profiles
Set type: cell line
Association: gene-cell line associations by mutation of gene in cell line
Measurement: gene mutation by hybrid capture sequencing

disease: large cell neuro- endocrine carcinoma (lung primary) (Cell Line Ontology, CLO_0008050)

Genes (164):
ITPR2, MAP3K1, URB2, TNK2, CCR6, RPS6KC1, LRP1B, MUSK, PRKDC, TG, PTK2, PAX3, ADAM29, FBN1, RIMS2, TNFAIP3, TNNI3K, MAPK8IP2, KMT2A, SS18, MYO3B, ADAM28, MYT1, CCNA1, NR1H2,
UNC13C, GRIK1, CAMKK2, TTN, CHUK, TAOK3, UBR5, ATP10A, AMER1, MYH1, CTBP1, AFDN, CEP43, MMP2, ETV1, CHD8, PDGFRA, MAP4K4, HNF1A, TRIO, IRAK3, MUTYH, GUCY2C, NAV3, KALRN,
PREX2, GRK5, PTEN, COL14A1, LRP2, MAML2, MYO3A, PALB2, MKRN3, ADAMTSL3, FOXP1, CHD9, CYCS, PAXIP1, CLTCL1, EPHA3, HECW1, CDC42BPA, TP53, MAPK11, AXL, CHD1, NOTCH1, SLC22A15, PIK3CG,
FGFR3, NPM1, LRP6, LMTK3, ILK, RB1, FLI1, TP63, ANKK1, NLRP3, AKAP9, DNAH8, TSHR, CREBBP, CTNNA2, SNX19, SEMA3B, RPS6KA5, EPS15, CUBN, CCNT1, CDK8, FGFR4, BNIP3, CRYBG1,
TGFBR2, N4BP2, TNRC6B, NIM1K, HERC2, NCOA3, BAP1, MYLK2, NEK3, DNMT1, STK32A, MMP1, DAPK3, TFR2, ALPK2, STK31, MAML3, BRDT, EPHB3, SEMA5B, MAPKBP1, AKAP12, DGKB, RIPK3, KLK7,
ROCK1, TWF2, PLCB2, ADGRB3, EIF2AK4, HUNK, CCL3, NCAM1, MRTFA, MAP3K14, MTMR11, AAK1, ACACA, MN1, ARHGAP29, MECOM, RECQL4, MCL1, LRP1, NUMA1, NEK10, SIK3, RABEP1, GRIA3, PDGFA,
EEF1D, CYP27B1, VEGFC, BCR, NLRP6, CRTC1, NEK9, NOTCH2, PI4KA, ARID1A, BID, CDH11, MRE11, CSMD3
